spermatogenic failure 33
Danio rerio, Alliance of Genome Resources disease annotations

A spermatogenic failure characterized by multiple morphologic abnormalities of the flagella resulting in immotile spermatozoa and infertility that has material basis in homozygous or compound heterozygous mutation in the WDR66 gene on chromosome 12q24.31.

Identifier: DOID:0111915
Synonyms: CFAP251-RELATED CONDITION; SPGF33
Parent terms: is a autosomal recessive disease; is a spermatogenic failure
Evidence codes: IEA electronic annotation

Associated genes (1):
- cfap251 (cilia and flagella associated protein 251): implicated via orthology, IEA based on CFAP251 (Hsa)
